Organism: Caenorhabditis elegans
Source: Gene Ontology annotations
Aspect: biological process
Evidence codes: IBA biological aspect of ancestor; IDA direct assay; IEA electronic annotation; IGI genetic interaction; IMP mutant phenotype

Genes annotated directly (4):
- rad-50 (DNA repair protein rad-50;Zinc-hook domain-containing protein): involved in, IEA; IBA
- ztf-8 (C2H2-type domain-containing protein): involved in, IMP PMID:25329393
- rec-8 (Meiotic recombination protein rec-8): involved in, IDA PMID:11390355; IBA
- brc-2 (DNA repair protein brc-2): involved in, IGI with lig-4, rad-51 PMID:15798199; IGI with spo-11 PMID:15798199; IMP PMID:16319925

Genes annotated directly: involved in, IBA (7):
- parp-2 (Poly)
- tdpt-1 (5'-tyrosyl-DNA phosphodiesterase)
- atl-1 (Serine/threonine-protein kinase ATR;non-specific serine/threonine protein kinase)
- JC8.7 (Zinc finger, CCHC-type)
- parp-1 (Poly)
- T02C1.2 (RING-type E3 ubiquitin transferase)
- tank-1 (Poly)

Genes annotated directly: involved in, IEA (5):
cku-80, mus-81, C23H4.6, C44C10.10, mre-11

Further genes annotated to more specific terms (65):
- brc-1 (Breast cancer type 1 susceptibility protein homolog;RING-type E3 ubiquitin transferase BRCA1)
- cku-70 (Ku domain-containing protein)
- coh-1 (Rad21/Rec8-like protein C-terminal eukaryotic domain-containing protein;Rad21_Rec8 domain-containing protein)
- com-1 (DNA endonuclease activator Ctp1 C-terminal domain-containing protein)
- D1007.8 (Nucleic acid-binding, OB-fold protein)
- dog-1 (Helicase ATP-binding domain-containing protein)
- dss-1 (putative 26S proteasome complex subunit dss-1)
- eme-1 (Crossover junction endonuclease MUS81;ERCC4 domain-containing protein)
- evl-18 (Cell division control protein 45 homolog)
- fcd-2 (FANCD2)
- gen-1 (GEN1 Holliday junction resolvase homolog)
- helq-1 (Helicase POLQ-like)
- him-18 (SAP domain-containing protein)
- him-6 (RecQ-like DNA helicase blm-1)
- hsr-9 (Protein hsr-9)
- K02F3.12 (Putative ATP-dependent DNA helicase Q1)
- lem-3 (Ankyrin repeat and LEM domain-containing protein 1 homolog)
- lig-4 (DNA ligase IV)
- mcm-2 (DNA replication licensing factor MCM2)
- mcm-3 (DNA replication licensing factor MCM3)
- mcm-4 (DNA replication licensing factor mcm-4)
- mcm-5 (DNA replication licensing factor mcm-5)
- mcm-6 (DNA replication licensing factor mcm-6)
- mcm-7 (DNA replication licensing factor MCM7)
- mrt-1 (5' exonuclease Apollo)
- mut-7 (Exonuclease mut-7)
- mys-1 (Histone acetyltransferase Tip60 homolog)
- nabp-1 (GTP_EFTU_D2 domain-containing protein;OB domain-containing protein)
- nap-1 (Nucleosome assembly protein 1-like 1)
- nse-1 (Phorbol-ester/DAG-type domain-containing protein)
- polq-1 (DNA polymerase theta)
- pph-4.1 (Serine/threonine-protein phosphatase 4 catalytic subunit 1)
- pph-4.2 (Serine/threonine-protein phosphatase 4 catalytic subunit 2)
- psf-2 (putative DNA replication complex GINS protein PSF2)
- R03H10.6 (Replication protein A OB domain-containing protein)
- R03H10.7 (Replication protein A OB domain-containing protein)
- rad-51 (DNA repair protein RAD51 homolog)
- rad-54.B (DNA repair and recombination protein RAD54-like)
- rad-54.L (DNA repair and recombination protein RAD54-like)
- rcq-5 (ATP-dependent DNA helicase)
- rev-3 (DNA polymerase)
- rfs-1 (RAD51-like protein 1)
- rmh-1 (RecQ-mediated genome instability protein 1 homolog)
- rmh-2 (RecQ-mediated genome instability protein 1)
- rmif-2 (RecQ-mediated genome instability protein 2 homolog)
- rpa-1 (putative replication factor A 73 kDa subunit)
- rpa-2 (Replication protein A C-terminal domain-containing protein)
- rpa-4 (RPA_C domain-containing protein;Replication protein A C-terminal domain-containing protein)
- scc-1 (Sister chromatid cohesion protein 1)
- scc-2 (Nipped-B-like protein scc-2)
- scc-3 (Cohesin subunit scc-3)
- sld-5 (DNA replication complex GINS protein SLD5;DNA replication complex GINS protein SLD5 C-terminal domain-containing protein)
- slx-1 (Structure-specific endonuclease subunit SLX1 homolog)
- smc-5 (Structural maintenance of chromosomes protein 5)
- smc-6 (Structural maintenance of chromosomes protein 6 homolog smc-6)
- smrd-1 (SWI/SNF-related matrix-associated actin-dependent regulator of chromatin subfamily A containing DEAD/H box 1 homolog)
- spo-11 (DNA topoisomerase (ATP-hydrolyzing);Meiotic recombination protein spo-11)
- sws-1 (SWIM-type domain-containing protein)
- top-3A (DNA topoisomerase 3)
- wdr-48 (WD repeat-containing protein 48 homolog)
- wrn-1 (ATP-dependent helicase wrn-1)
- xpf-1 (DNA repair endonuclease XPF)
- Y57A10A.13 (3'-5' exonuclease domain-containing protein)
- ZK1098.3 (uncharacterized protein)
- ZK1248.11 (E3 SUMO-protein ligase NSE2)

GO term: double-strand break repair
The repair of double-strand breaks in DNA via homologous and nonhomologous mechanisms to reform a continuous DNA helix.
Identifier: GO:0006302
Parent terms: is a DNA repair
Child terms with annotated genes: double-strand break repair via homologous recombination (57); DNA double-strand break processing (8); double-strand break repair via nonhomologous end joining (8); double-strand break repair via single-strand annealing (3); mitochondrial double-strand break repair (1); double-strand break repair involved in meiotic recombination (4)
